GO term: dolichyl monophosphate biosynthetic process
Species: Rattus norvegicus
Database: Gene Ontology annotations
Description: The chemical reactions and pathways resulting in the formation of dolichyl monophosphate, a phosphorylated dolichol derivative.
Identifier: GO:0043048
Synonyms: dolichyl monophosphate anabolism; dolichyl monophosphate biosynthesis; dolichyl monophosphate formation; dolichyl monophosphate synthesis
Parent terms: is a phospholipid biosynthetic process
Aspect: biological process
Evidence codes: IBA biological aspect of ancestor; IDA direct assay; IEA electronic annotation; ISO sequence orthology; ISS sequence or structural similarity

Genes annotated directly (8):
- Dolk (dolichol kinase): involved in, IBA; IEA; ISO
- Nus1 (NUS1 dehydrodolichyl diphosphate synthase subunit): acts upstream of or within, ISO | involved in, IEA; IBA
- Dpm2 (dolichyl-phosphate mannosyltransferase subunit 2, regulatory): acts upstream of or within, IDA PMID:9724629 | involved in, ISO
- Dhrsx (dehydrogenase/reductase X-linked): involved in, ISO
- Srd5a3 (steroid 5 alpha-reductase 3): involved in, IEA; ISS; IBA; ISO
- Dpm1 (dolichyl-phosphate mannosyltransferase subunit 1, catalytic): acts upstream of or within, ISO | involved in, IEA; ISO
- Dpm3 (dolichyl-phosphate mannosyltransferase subunit 3, regulatory): involved in, ISO
- Dhdds (dehydrodolichyl diphosphate synthase subunit): involved in, IEA; ISO
